PD227307
Homo sapiens, Probes & Drugs

Targets (7):
- TGR: biochemical pActivity 6.15
- MAPT (microtubule associated protein tau): biochemical pActivity 4.75
- MEN1 (menin 1): biochemical pActivity 4.55
- ALDH1A1 (aldehyde dehydrogenase 1 family member A1): biochemical pActivity 4.4
- FBXO3 (F-box protein 3): biochemical pActivity 4.65
- KMT2A (lysine methyltransferase 2A): biochemical pActivity 4.55
- FFP: biochemical pActivity 4.7
